Organism: Homo sapiens
Source: Harmonizome dataset Klijn et al., Nat. Biotechnol., 2015 Cell Line Gene Expression Profiles
Set type: cell line
Association: gene-cell line associations by differential expression of gene across cell lines
Measurement: gene expression by RNA-seq

High expression (919):
PSMB4, FOXO6, ZNF687, PRUNE1, CERS2, LYSMD1, PIP5K1A, C1orf56, GABPB2, SLFNL1, PSMD4, TARS2, PI4KB, LOC100507670, TNFAIP8L2-SCNM1, SCMH1, SLFNL1-AS1, PABPC4, RND2, SCNM1, CTPS1, VPS72, ZFP69B, PIPSL, UTP11,
SETDB1, SNORA55, MLLT11, RFX5, CDC42SE1, KCNQ4, NDUFS5, RUVBL1, ENSA, MYCBP, GJA9-MYCBP, PPIEL, NFYC, NFYC-AS1, ZNF684, ZFP69, RRAGC, ADGRG4, EXO5, AKIRIN1, GKAP1, RLF, ZNF282, MACF1, BLMH,
GEMIN5, RABEPK, ZMPSTE24, SMAP2, ARNT, KLF16, GJA9, SLC25A22, MCL1, ECE2, EEFSEC, ABCF3, GTPBP6, NDUFB2-AS1, GNL3L, NAPA, PPIE, PSMG4, IMPDH1, SAMD11, MRPS27, MINDY1, GOLPH3L, PPT1, LRFN1,
LAS1L, CACNA2D2, RASL10B, DNAAF5, SNHG9, NDUFB2, MFSD2A, NUMBL, PAM16, NDUFAF2, RBFA, LRRC58, TRIT1, PCCB, CAP1, MFAP4, SRM, TRMT1, ANKRD13B, IL11RA, SEMA6C, MYC, PRMT7, EYS, SDCCAG8,
SNORD23, NAPA-AS1, ELAPOR2, RBFOX3, REC8, KATNB1, CSNK1G2, GNAL, DPH2, TFAP4, HSD17B10, AGAP3, GADD45GIP1, HAUS7, BRAT1, RRP9, XXYLT1, SCLY, SHISAL2B, MPV17L2, POGZ, TXLNG, AMER1, EIF2B3, RRP1B,
DDX49, TFDP2, KIAA1614, KDM5C, CA11, KPTN, PUS7, NDUFB11, ATOH8, LOC100506354, UMPS, ACTR3B, MINDY4, RASL11B, RBM28, SLC25A6, XPO6, TBL3, BMP8A, HDDC2, RIOX1, CAPN15, MYCL, LRRC47, DUSP2,
MPLKIP, THOP1, RIOX2, PEX6, ACLY, PUDP, FASTKD4, MRPL3, SLC35G1, PSMB5, FMC1, CTU2, RIMS3, EIF3B, AUTS2, DNAJA3, CMSS1, FUT2BP, RPUSD1, PIK3R2, CAD, ZC3HAV1L, PHAF1, SSC4D, POP7,
CD320, TMEM177, ITGA7, HDAC3, AANAT, HPCA, GTF2I, POLRMT, TIMM44, SDHAF3, INMT-MINDY4, EMILIN3, KCNH2, PWP2, RNPS1, RALGAPA2, PIAS4, HPRT1, GLRX5, NHLH1, GRWD1, INSRR, SNHG19, THAP4, SLC25A39,
RRP1, SLC8A2, FAM184B, PRRT1, HECTD3, TBC1D24, RCOR2, YBX1, RPP40, NCLN, SCN1B, COPRS, BCS1L, FAM229B, PSMG1, TRAP1, CAMKK1, DEPP1, NOP16, THBS4, XPO5, APEX1, ARMC6, VMA21, ZNF771,
POLR2E, NOL9, TPGS1, ATP1A3, TMOD4, EEF2K, SRPK3, CHERP, TYRO3, NOM1, DHODH, CDKAL1, GRIN2C, ELOA, AAMP, PDIA5, PES1, ECSIT, PRPS2, CRYBG3, RBM10, SLC68A1, POM121, NCBP2AS2, PPP1R27,
TSPAN7, CNIH3, PDF, NLE1, VPS9D1-AS1, COL9A2, MAN1C1, ELK1, FGGY, ALDH18A1, NOC2L, USP13, ABCF2, FGD1, SARM1, ATXN7L2, COPS6, BCLAF1, CDK16, UBE2F-SCLY, TMEM161A, POLR1G, ZNF598, DUS1L, EARS2,
POLD2, KIRREL2, SERBP1, QTRT1, GRAMD1A, MIR4721, C19orf44, TELO2, DCAF4, WDR18, PODXL2, TP73, NDUFS7, DIMT1, NDUFV3, MEPCE, TUFM, NHP2, CLPP, MRPS34, SNRNP70, SESN1, MSI1, PTCH2, UCK2,
GTF3C1, NCDN, IFT172, ADAM11, TRRAP, HSPA12A, SRF, RHBDL3, PTPRU, MATK, PARD6G-AS1, RPL17, PNO1, PAPSS1, EPOP, F12, ICAM5, CARM1, CHAC2, CCDC136, LOC100505564, MTURN, TMEM201, FBL, COQ8A,
SIVA1, BEND3, GPSM1, TOMM40, IPO4, TRIM9, MAP6D1, PPP5C, UNC5B, SNORA10, PALS2, TMCC1-DT, TCOF1, CACTIN, RCC1, EIF4H, MED16, MRPL4, LRP3, HMOX2, PABPN1, LANCL2, NDUFB10, CDH24, ILKAP,
PDE2A, COG8, SMAD5-AS1, SF3B3, BNIPL, CCNE1, FBXO31, ISY1, STARD7, TXNL4A, PRMT1, NOL6, MZT2B, VASH2, COQ3, AKR7A2, CABP7, SLC38A5, EXOSC5, NPHP4, SNORD58B, SAFB, CHRNA3, GATAD2A, PSTPIP1,
QTRT2, SLC25A13, STRADB, KEAP1, SYT2, MXD4, BOC, STK25, BCL2L2-PABPN1, CUL1, CA5BP1, LRRC17, MRPL37, CLCN2, ACAP3, SELENBP1, MAP7D3, KLHDC3, HEATR3, ATP6V1F, ANGEL1, EXOSC6, LSM10, R3HDM1, CTRL,
CDCA7L, GIT1, SYP, APOC1, GIGYF1, POLR2J, GTPBP3, ZBTB11-AS1, MBD3, SLC6A8, BZW2, TSLIG3A, SLC17A7, FEM1A, NDUFA11, SETD1A, SKP2, RAPGEF5, USP2-AS1, DEXI, GGCT, POLR3E, TSPAN12, FBXW9, MAMSTR,
KLHL25, MGC27345, CPSF4, ADISSP, DNPEP, CDC34, METTL8, ISY1-RAB43, RPS27A, SOWAHC, TIMM50, NUDT1, SIGMAR1, PRELID1, MRPS26, MRPL30, MPP2, ANAPC13, LOC284600, POLR1A, ABCC5, PPAN, ALKBH4, CNBP, SHF,
MBLAC1, LSM7, PMPCA, LOC731605, MRPS24, ABCA5, ZNF576, AMPD2, CTU1, MRPL34, TBCCD1, SF3B5, MYBBP1A, ATAD3C, SYMPK, NISCH, COBLL1, PPM1G, SNORD86, COQ9, FNDC5, SSBP4, PFAS, NME1-NME2, EIF1AX,
LRRC74BNL, RPS4X, SCML2, WDCP, ARHGAP44, DDX28, FARSB, MED12L, GLCE, HSPE1, SLIRP, SPEG, LOC100289098, GNAO1, SLC25A19, CFL2, SNORA64, TIMM8A, DHX57, MARS2, APOL4, RPS2, AHDC1, RHOT2, ROBO1,
ANKRD65, URGCP-MRPS24, TMEM243, EFTUD2, TGFB3, FAM43A, DNPH1, EDC4, TMX1, POLD1, CIPC, TTLL12, GFOD2, MRPL14, MALSU1, CFAP157, NOD1, KANSL1-AS1, GMPS, LSG1, SCHIP1, SMYD3, HACL2, MAZ, CACTIN-AS1,
AARS2, DDX24, NME1, SLC16A1, RNF216P1, ERAL1, PRPS1, CXXC5, SGTA, WDR3, EIF2B5, TSR3, NME2, ZNF777, IMP4, TLCD3B, ZNF346, NRSN2, MTSS2, MIX23, MSL3, MDN1, ELOF1, RANBP3, TUBA4A,
HCFC1, FCSK, PRMT5-AS1, VWCE, IQCJ-SCHIP1, MED24, VPS9D1, ARMC8, TIMM21, PRMT5, MAST3, TMEM231, ZC3H4, SNHG4, DBR1, LAGE3, PDCD5, FARSA, GEMIN2, WDR46, ZNF786, CAMK2B, UBA1, NTHL1, PHKA1,
DHX34, AKT1S1, SH3PXD2B, PPAN-P2RY11, CCDC124, BYSL, TREX2, HARS1, MAPK7, CFAP61, STON2, TMCO6, SMKR1, DAZAP1, WASF1, URB1, POLR2H, SMAD9, UTP4, NDUFAF4, NUCLEOLIN, VWA1, BAZ1B, SEC16B, SLC46A1,
PDP2, MPPE1, SELENON, ERI3, AFG3L2, POLR1H, LIG3, ARHGEF25, POLR2F, FKBP14, CENPV, SYNCRIP, CEP68, SOD1, DNAAF2, TIMMDC1, IFT57, PIAS2, BEX3, DUSP7, ILF3, TMEM259, DIAPH2, NOB1, SOX12,
U2AF2, UBTF, AJM1, ATP5MF, HNRNPM, DANCR, YRDC, PFN2, RCL1, NDUFB7, RPL36, RCC1L, SRPRB, TUBG1, CLUH, PURB, MCC, HDHD5, VARS2, WRNIP1, SIAH2, GNRH2, CKB, RPAP1, GART,
CAND2, BOD1, ANKRD33B, ZNF584, SSBP1, WDR4, E2F3, DKC1, ZNF618, RGS16, DVL3, ZNF276, ERF, DHX37, PDCD4-AS1, LOC100129484, DDX56, GET3, FBXL16, NPM3, MRPL2, VWA5B2, SLC19A1, SNN, BBLN,
NOL10, URB2, RMND5A, MEST, DNM1, MRTO4, E4F1, SEM1, GAB3, ASTN2, SPTBN4, CTDP1, DTYMK, SNAI1, POLR1E, LOC646903, PAGR1, CIC, FANCE, GSK3A, TOMM5, BUD23, INHBE, SNRNP40, CCT7,
DPY19L1, ATP6V0E2-AS1, MRPS17, COPS9, NPM1, TOMM7, SESN3, PGF, SCAF4, GPRIN1, METTL22, YPEL2, MRPL20, LOC646762, FASTK, DIS3L, CCDC78, THRA, GATA2, RPL35A, DNAJC2, DOT1L, MRPS22, SLX9, APTR,
GSTM1, ZNF324B, WDR12, ZNF746, PLEKHA4, NUP93, DNAJC30, PEF1, EIF4EBP3, UBA5, CGREF1, COXFA4, NME4, REXO1, MDH2, ECI2, PRR7, WDR35, RGS5, RNF8, ING5, GSTA4, APEX2, DHX30, NDUFAB1,
RPL36A, SLC25A15, FAM241A, ALYREF, ZNF593, DXO, HNRNPAB, FRMD3, STXBP5L, TIMM13, POLR1B, SNHG10, LETM1, KBTBD6, PNP, EML5, MRPL55, POLR2C, RUNDC3A, TRIM52-AS1, SAFB2, CITED1, PSRC1, GSPT1, TBX1,
RNF7, NDUFAF8, BSN, CHCHD3, RPS7, PIK3C3, ZC3H18, SNRPA, IL12RB2, SUN1, KAT8, ITPA, POLR1C, B4GALT2, NAA50, PDHA1, LINC00630, DHX38, UBE2S, MTA1, OXA1L, PCOLCE, ZNF428, SNORA50C, CHN2,
IGFBP2, INTS1, NDUFB6, MCIDAS, MID1IP1, ARL5A, DFFA, ADCY10, ARF5, PM20D2, PLCD4, UBFD1, MRPS12, DDX41, UBE2O, PLEKHA8, SRPK1, HSPE1-MOB4, LONP1, TBCA, E2F4, TAF4B, ATG4D, HMGXB3, PQBP1,
ORC5, APBA3, FANCA, FAM117B, H1-10-AS1, CYCS, RASGRP1, U2SURP, PDE4A, GRIK5, ZBTB18, SLC66A2, GLO1, RFTN2, GTF2E1, MIR3651, PDCD2, TCP1, LARS1, FAM162A, ODC1, OGFOD1, ZNF639, IFT122, TMEM198,
SMIM11, YEATS2, ROGDI, TOMM6, PRDX4, ZXDC, TIMM29, YAE1, PCOLCE-AS1, IER3IP1, DHRS4, RALA, ILF3-DT, TIMM17B, ELAVL1, ZNF814, CLIC2, HNRNPA0, SMARCA4, SNRNP25, GAREM2, FTO, MMACHC, ATP6V0E2, BCAT2,
PREB, CHCHD6, FLYWCH2, TRUB2, NT5DC2, PRPF31, NLN, ELAC2, ATP5MC1, ENO1, FAM171B, DNAJC19, NEURL4, TRIR, WDR36, CARD9, POLR3G, COLGALT2, SNORA84, TRMT10C, DPH1, PRMT6, ATP5MF-PTCD1, SAMD1, PHB1,
STK40, SNRPD2, DISP2, XAB2, STRA13, WDR5, GTF3C6, C14orf93, TMEM160, NUP42, ABHD14A, EEF2, PCDHGC3, NKAIN1, KRI1, DBN1, ECT2L, RAVER1, PAQR3

Low expression (663):
GSTO1, SOAT2, PRMT9, RNF19A, MIR548D1, SLC22A20P, FAM91A1, SCYL2, TRPT1, LINC02878, LINC00324, RAG1, CPEB4, CAPN1, PARP8, MRPL42P5, GALNT4, RAB11A, POC1B-GALNT4, CEP126, PMEL, SMPDL3A, ZNF641, TUT7, RAB5B,
EHBP1L1, SPPL3, PYROXD1, TTC9C, ADAM10, WASHC4, SNX14, PTGER4, SNAPC5, AZIN1, DPP8, TMED10P1, RAB6A, TMBIM6, EFEMP2, TBC1D10C, ARRDC1, CCDC186, PPFIA1, LBX2, FOXH1, ARL13A, CNTF, CCNB3, ODF2L,
MPP7, TIPE1, CDK2AP2, ASB7, ALOXE3, MICU1, MIS12, MYH11, SLC12A6, ZNF252P-AS1, HPX, BRAP, NAPSA, LOC143188, TCAF2, MAFF, SERINC1, LRRC37A4P, HFE, GRTP1, ZFAND6, ACBD4, HMGA1P4, ADAMTSL5, PRH1,
TMEM62, LDLRAD1, PHF20L1, ZNF252P, ELF1, WASHC3, KIF9-AS1, WBP1L, POLR2M, BTBD10, CYSRT1, ZBTB6, TTC17, DNAJC3, SNORA53, DDB2, CASK, SLC38A2, ABI1, KLF6, TTC23, LASP1NB, DENND10P1, ANKRD13D, FANCD2OS,
LOC100132352, MIR548AA1, EIF3J-DT, SGK3, AZI2, TRAF6, KIF18A, R3HCC1L, TRIM34, MORF4L2-AS1, C8orf44-SGK3, PTAFR, TMEM184C, RBP5, FAAP24, C22orf46P, EPM2AIP1, INPP4B, DCLRE1C, CHCHD7, UBA6-DT, GATA3, LOC642236, DDAH2, CALCOCO2,
SPAG1, TOP6BL, UBE3B, HIGD1A, KIAA0232, COPB1, TM7SF3, ALDH3B2, TNFSF13B, MIR1204, PPP1R12A, ETHE1, PIGV, VCPIP1, AP3S2, BST1, OSBP, SERPINF2, ALAD, SPCS2P4, TVP23B, SPCS2, TRAM1, VEZF1, INTS4,
RPL13P5, ARPIN-AP3S2, VWA8, CCDC13, ARPC3, SERINC4, RUFY2, RMDN1, TINF2, SEPSECS, COMMD7, TAOK3, SLC8B1, PARP3, REEP3, RAB5A, FGD5-AS1, RAD21, SPATA2L, NEDD1, UTRN, GABPB1, PLEKHF2, KCTD11, CIDECP1,
TBX10, USP8, YIPF3, WWP1, FBXO22, FBXO22-AS1, DAB2, IRAK4, TBC1D22A, ITSN2, ORMDL2, VPS33B, TMEM87B, VILL, VPS29, LOC692247, GORAB, NHLRC3, GALK2, SPTLC1, PP2D1, TM9SF3, TRIP10, COASY, IQGAP1, TRIM66,
SAMD8, TMEM9B, RPS10P7, CHMP2B, GCOM1, GP6, POLD4, LOC728323, RAD21-AS1, OSBPL2, GOLM2, MIR4728, ILK, MAP4K2, GPR107, EBAG9, LMNTD2, BCL10, ETV6, SPPL2A, C11orf16, SLC67A1-AS, DLG2, BAMBI, LRSAM1,
CADPS2, GOLGA1, TBC1D15, LBX2-AS1, TPK1, SECISBP2L, NSMCE2, NT5C2, NOXA1, LINC01588, TNKS2, MISFA, RECQL, HPD, BCR, TMEM102, CENPU, RNF111, FYRD1, RNASEL, CTBS, ZNF517, TRPS1, CIDEC, LINC00482,
FES, COG3, SLC24A1, PRKAG1, CEP295, ARFGEF1, SYNGR3, ZNF654, METTL15, EML3, ZDHHC5, CHP1, AKAP10, DSTNP2, LTBR, YWHAZ, NR3C2, PKD1L1, SLC67A1, CLIP1, PLAG1, ZFC3H1, H2BC8, IL23A, RNF208,
TMF1, OSGIN2, PRR4, BLZF1, ISG20, HARBI1, RYBP, OSTF1, CEP135, STAT6, SUDS3, IL10RB, C3orf38, IKBKE-AS1, FKBP2, NADSYN1, ANKRD42, FANCD2, JRKL, UFM1, SLC9A8, MIR210HG, SNX16, RACGAP1, SELENOP,
CHMP2A, RAB17, ZCCHC8, IL17RA, TXK, BIRC2, CFLAR-AS1, JMJD1C, ACER3, SPG11, TMBIM1, CYP3A7, TSPAN31, EFR3A, BMAL1, SPSB2, GNG7, SMUG1, LOC100507487, CCDC163, DENND1B, FOSB, KCNQ1, KIF20B, PDE6G,
STIM1, HOXB9, LOC100133315, ZNF143, ATF1, RND1, TTLL13, CNOT2, MIR616, SH2D3A, UNC93B1, RELA, METTL14, SLU7, TMOD3, RNF169, C3orf18, PPP1R15A, STYK1, APAF1, LTC4S, H2AJ, LOC728975, UBXN2B, MANBA,
TMEM134, FICD, ZNF34, ENTPD3-AS1, NLRC4, PSEN1, MGC15705, DENND6B, BCDIN3D-AS1, TSG101, WASH2P, ZNG1E, KNDC1, ACAP1, KCTD10, RNU7-1, CASP6, TBK1, STX5, BRCA2, GDF9, TMEM41B, TDRD7, CERS5, ERLEC1,
TRPV4, SLC9D1, ALG10, HERC4, MROH1, CCDC152, RNF215, PHC1, RICTOR, GGACT, LOC100130987, FCHSD1, S100A6, BCL2L1, CCDC81, TMEM127, STX3, LOC654342, MYL12A, ARID3B, TRIM78P, NUDT13, LOC100288798, CCNDBP1, ARHGAP1,
CRIPAK, FAM111A, PTPN6, UEVLD, CD99P1, S100A14, KIFC2, SLIT2, RNF39, LOC100130027, CD160, VIRMA, TRPM7, IKBKE, SLC25A24, ABCC2, SGK2, PRC1-AS1, EEF1AKMT2, DGCR11, SLMAP, GANC, INPPL1, THAP6, MIR4258,
ACTR2, DAZAP2, HSF2BP, LOC100507217, PCP2, LOC100288637, VEZT, DDIT3, RRM2, TWF1, MYO1H, SLC35C1, ANKRD28, SETX, CNN2, VPS13C, TPM3, RAD51, LASP1, MIR4709, LIN54, C1RL-AS1, TRIM5, TRIM6-TRIM34, ANXA11,
TRIOBP, GPHRA, AFTPH, SLC10A7, KLLN, CYP2S1, FGFR1OP2, ODR4, CFD, HDAC7, PGBD3, CORIN, ZFP36, LOC100506325, STX18, MIR4315-1, GLI4, UNC50, GGNBP2, ARFIP1, C6orf52, PITPNM1, HCG25, NLRP9, FAM149B1,
LOC642441, REST, VESTAR, VPS37B, IL1RAP, USP53, HSP90B1, CCNP, PRR15L, SCART1, ATAD2, USP15, NCOA3, TRIM69, YIPF1, PRDX5, TRIM21, VMAC, NIPAL1, FABP5, DNAL4, OPN3, CSRP1, H2BC18, GPSM3,
MYO1F, TRIP11, PIAS1, MUC4, TUG1, EFL1, CFAP45, TNK1, LRIF1, KIN, APOBEC3A, CEP55, RIGI, SNORA71E, NHLRC4, PLEKHA2, SMIM14, CFLAR, TNFSF9, MON2, TMEM87A, BOD1L1, LPXN, YAP1, CMTM6,
NPAS2, KMO, RIPK2, TPBG, FBXL3, LOC440434, ACADS, LOC374443, DUSP8, ZNF707, VPS39, PPP1CA, DNAJB14, EXOC8, STAU2, RAB22A, KRAS, PUS7L, ZBED6, ARHGAP11B, PRC1, SCAMP2, MYL12B, TCIRG1, ITGB7,
SAXO4, EFCAB14-AS1, STK17B, INIP, TYW5, RNF6, MTRNR2L2, TBC1D3, GPR108, FADD, CSTB, FLACC1, TMEM116, DNAJB2, NRAV, BNIP2, ABRAXAS2, GDPD5, GOLGA4, PSCA, STK3, ATP2C2, TRIP4, DGAT1, KIF13B,
RNF139, KIF5B, SLC17A5, SERINC3, SMTN, MIR2110, CCDC82, CLSTN3, CBLN3, SMAGP, RHOG, RAB1B, MALINC1, HOXB3, STT3B, LOC100289097, MYEOV, ZNF26, TMEM179B, RAMAC, NPC2, ANO6, HEXA-AS1, STAT2, CSTPP1,
TM7SF2, HIF1AN, AAGAB, TM9SF1, ZNF20, SEL1L, CRELD1, PRKAB1, PTBP3, ANKRD12, HPS5, RNF170, STX7, HCST, CFL1, PPP1R3D, STXBP2, APOBEC3D, OPTN, MIR23AHG, ARMC7, VAMP8, MTM1, TANK, CD22,
DYNLT4, MIR4701, ZNF780A, SUN2, SNORA59A, PRKD2, ARAP1-AS2, MATN1-AS1, IRF7, SPTY2D1, PMS2P2, DLGAP1-AS1, COXFA4L3, TMEM191A, SPAG4, SDCBP, CSPP1, LRRC57, DRC10, KMT5B, TRIM22, POLB, ASAH1, LOC153684, MPL,
SAT1, ZMYM5, MORC3, HOXB7, FRS2, GMDS-DT, EEA1, MIF4GD, ZNF7, KNL1, DRC12, CPEB2

Gene list: DMS 273
disease: carcinoma, small cell (Cell Line Ontology, CLO_0002797)
